FAMCICLOVIR
Homo sapiens, Harmonizome dataset DGIdb Drug Targets 2026

2-Amino-9H-purine in which the hydrogen at position 9 is substituted by a 4-acetoxy-3-(acetoxymethyl)but-1-yl group. A prodrug of the antiviral penciclovir, it is used for the treatment of acute herpes zoster (shingles), for the treatment or suppression of recurrent genital herpes in immunocompetent patients and for the treatment of recurrent mucocutaneous herpes simplex infections in HIV infected patients. (Chemical Entities of Biological Interest Ontology, CHEBI_4974)

Link: https://dgidb.org/results?searchType=drug&searchTerms=FAMCICLOVIR
Set type: drug
Association: protein-drug associations by data aggregation and curation
Measurement: association by data aggregation

Genes (1):
- CSF2 (colony stimulating factor 2)
